Relations of Homo sapiens DICER1 in curated interaction databases, through Pathway Commons

DICER1 interacts with AAMP (BioGRID) [PMID 26186194]; ACTR5 (IntAct/BioGRID) [PMID 26496610]; ADAMTS13 (BioGRID) [PMID 33961781]; ADAMTS4 (IntAct/BioGRID) [PMID 28514442, 33961781]; ADAR (IntAct) [PMID 23622242]; ADGRG2 (HPRD) [PMID 15174051]; ADRA1B (HPRD) [PMID 15174051]; AGA (HPRD) [PMID 15174051]; AGO1 (IntAct/DIP/BioGRID/HPRD) [PMID 12526743, 12906857, 17932509, 19716330, 19955415, 24778252 and 1 more]; AGO2 (IntAct/DIP/BioGRID/HPRD) [PMID 12526743, 14749716, 15973356, 16357216, 17932509, 18178619 and 15 more]; AGO3 (IntAct/BioGRID) [PMID 12906857, 24778252, 26496610]; AGO4 (BioGRID) [PMID 12906857, 33961781]; AHCY (IntAct) [PMID 28877994]; AHSG (HPRD) [PMID 15174051]; ALB (IntAct/BioGRID/HPRD) [PMID 15174051]; ALOX5 (BioGRID) [PMID 10051563, 19022417]; AMPD3 (HPRD) [PMID 15174051]; AP1M1 (HPRD) [PMID 15174051]; AP4E1 (HPRD) [PMID 15174051]; APOA1 (HPRD) [PMID 15174051]; APOA2 (HPRD) [PMID 15174051]; APOA4 (HPRD) [PMID 15174051]; APOC1 (HPRD) [PMID 15174051]; APOC2 (HPRD) [PMID 15174051]; APOC3 (HPRD) [PMID 15174051].
DICER1 interacts with APOE (HPRD) [PMID 15174051]; ATM (HPRD) [PMID 15174051]; ATXN2 (IntAct) [PMID 21858095]; ATXN2L (IntAct) [PMID 21858095]; AURKA (IntAct/BioGRID) [PMID 23443559, 26186194, 28514442, 32707033, 32989298, 33961781]; AURKB (BioGRID) [PMID 36736316]; BASP1 (HPRD) [PMID 14749716]; BBC3 (HPRD) [PMID 15174051]; BMI1 (IntAct) [PMID 34316702]; BRD1 (BioGRID) [PMID 31753913]; C2CD4B (BioGRID) [PMID 33961781]; CABLES1 (HPRD) [PMID 15174051]; CALCOCO2 (BioGRID) [PMID 23143396]; CALHM1 (IntAct) [PMID 21858095]; CAMTA1 (HPRD) [PMID 15174051]; CAPRIN1 (IntAct) [PMID 21858095]; CASC3 (IntAct) [PMID 21858095]; CCDC8 (BioGRID) [PMID 24711643]; CCNF (BioGRID) [PMID 36114006]; CDC45 (HPRD) [PMID 15174051]; CDCP1 (HPRD) [PMID 15174051]; CEP135 (IntAct) [PMID 35709258]; CEP19 (IntAct/BioGRID) [PMID 26638075]; CEP44 (HPRD) [PMID 15174051]; CFAP20 (IntAct/BioGRID) [PMID 27173435].
DICER1 interacts with CFB (HPRD) [PMID 15174051]; CFD (HPRD) [PMID 15174051]; CFH (HPRD) [PMID 15174051]; CFTR (IntAct) [PMID 36012204]; CHKB (HPRD) [PMID 15174051]; CLCA2 (HPRD) [PMID 15174051]; CNOT1 (HPRD) [PMID 15174051]; CPA6 (IntAct/BioGRID) [PMID 28514442, 33961781]; CRB1 (HPRD) [PMID 15174051]; CROT (HPRD) [PMID 15174051]; CRY2 (BioGRID) [PMID 25756610]; CST3 (HPRD) [PMID 15174051]; CTSL (HPRD) [PMID 15174051]; CTTN (IntAct) [PMID 28877994]; CUL3 (IntAct/BioGRID) [PMID 21145461, 35563538]; CUL4A (BioGRID) [PMID 23849790]; DCD (HPRD) [PMID 15174051]; DDX1 (IntAct) [PMID 21858095]; DDX17 (IntAct) [PMID 21858095]; DDX20 (IntAct/BioGRID) [PMID 23752268]; DDX5 (IntAct) [PMID 21858095]; DDX6 (BioGRID) [PMID 35831314]; DERL1 (HPRD) [PMID 15174051]; DGKG (HPRD) [PMID 15174051]; DHX15 (IntAct) [PMID 21858095].
DICER1 interacts with DHX30 (IntAct) [PMID 21858095]; DHX57 (IntAct) [PMID 21858095]; DHX58 (IntAct/BioGRID) [PMID 21903422]; DHX9 (IntAct/DIP/BioGRID) [PMID 17531811, 19955415, 21858095, 35271311]; DIPK1A (BioGRID) [PMID 33961781]; DMD (HPRD) [PMID 15174051]; DNAJC15 (BioGRID) [PMID 33957083]; DNAJC19 (BioGRID) [PMID 33957083]; DNAJC2 (BioGRID) [PMID 28402505, 33957083]; DUSP10 (BioGRID) [PMID 28675297]; DUSP13A (BioGRID) [PMID 28675297]; DUSP13B (BioGRID) [PMID 28675297]; DUSP15 (BioGRID) [PMID 28675297]; DUSP2 (BioGRID) [PMID 28675297]; DUSP26 (BioGRID) [PMID 28675297]; DUXAP10 (BioGRID) [PMID 33961781]; EGFR (DIP) [PMID 23636329]; EGLN3 (BioGRID) [PMID 26972000]; EIF2AK2 (IntAct/BioGRID) [PMID 21903422]; EIF4E (BioGRID) [PMID 35831314]; EIF4G1 (IntAct) [PMID 21858095]; EIF6 (BioGRID) [PMID 35831314]; EMID1 (BioGRID) [PMID 33961781]; EMILIN3 (BioGRID) [PMID 33961781]; ESR1 (IntAct/BioGRID) [PMID 31527615].
DICER1 interacts with EWSR1 (IntAct) [PMID 21858095]; F2 (HPRD) [PMID 15174051]; F7 (HPRD) [PMID 15174051]; FAM120A (IntAct) [PMID 21858095]; FBXL14 (IntAct/BioGRID) [PMID 24035498, 28514442, 33961781]; FGA (HPRD) [PMID 15174051]; FGF11 (BioGRID) [PMID 33961781]; FKBP5 (BioGRID) [PMID 28363942]; FMR1 (IntAct) [PMID 21858095]; FN1 (HPRD) [PMID 15174051]; FOXD4L6 (IntAct/BioGRID) [PMID 26186194, 28514442, 33961781]; FUBP1 (IntAct) [PMID 21858095]; FUBP3 (IntAct) [PMID 21858095]; FUS (IntAct) [PMID 21858095]; FXR1 (IntAct) [PMID 21858095]; FXR2 (IntAct) [PMID 21858095]; G3BP2 (IntAct) [PMID 21858095]; GABBR1 (HPRD) [PMID 15174051]; GARIN5B (HPRD) [PMID 15174051]; GCN1 (HPRD) [PMID 15174051]; GEMIN4 (IntAct/BioGRID) [PMID 23143396, 23752268]; GFAP (HPRD) [PMID 15174051]; GIGYF2 (IntAct) [PMID 21858095]; GJC2 (HPRD) [PMID 15174051]; GNL2 (BioGRID) [PMID 24778252].
DICER1 interacts with GOLGA1 (BioGRID) [PMID 34079125]; GRAP2 (HPRD) [PMID 15174051]; GSK3A (BioGRID) [PMID 36779422]; GSK3B (BioGRID) [PMID 36779422]; GSN (HPRD) [PMID 15174051]; GTPBP4 (BioGRID) [PMID 24778252]; HDAC11 (IntAct/BioGRID) [PMID 23752268]; HNRNPA1 (IntAct) [PMID 21858095]; HNRNPA2B1 (IntAct) [PMID 21858095]; HNRNPC (IntAct) [PMID 21858095]; HNRNPD (IntAct/BioGRID) [PMID 26496610]; HNRNPM (IntAct) [PMID 21858095]; HNRNPR (IntAct) [PMID 21858095]; HNRNPU (IntAct) [PMID 21858095]; HP (HPRD) [PMID 15174051]; HPSE2 (BioGRID) [PMID 33961781]; HPX (HPRD) [PMID 15174051]; HSCB (IntAct/BioGRID) [PMID 28380382]; HSP90AA1 (IntAct) [PMID 14749716]; HSP90AB1 (BioGRID) [PMID 35831314]; HSPA8 (IntAct) [PMID 21858095]; HSPA9 (IntAct) [PMID 21858095]; HSPD1 (IntAct) [PMID 21858095]; IGDCC4 (HPRD) [PMID 15174051]; IGF2BP1 (IntAct) [PMID 21858095].
DICER1 interacts with IGF2BP2 (IntAct) [PMID 21858095]; IGF2BP3 (IntAct) [PMID 21858095]; IGHG1 (HPRD) [PMID 15174051]; IGKC (HPRD) [PMID 15174051]; IL17B (BioGRID) [PMID 33961781]; ILF2 (BioGRID) [PMID 26186194, 33961781]; ILF3 (BioGRID) [PMID 35271311]; IMMP2L (IntAct/BioGRID) [PMID 31617661]; INO80B (BioGRID) [PMID 28561026]; IQCN (IntAct/BioGRID) [PMID 28514442, 33961781]; ITGA2 (HPRD) [PMID 15174051]; ITGB5 (HPRD) [PMID 15174051]; ITIH1 (HPRD) [PMID 15174051]; JARID2 (HPRD) [PMID 15174051]; KALRN (BioGRID) [PMID 26344197]; KCNMA1 (HPRD) [PMID 15174051]; KHSRP (IntAct/DIP) [PMID 19458619, 21858095]; KLK3 (HPRD) [PMID 15174051]; KPNB1 (IntAct) [PMID 21858095]; KRT1 (HPRD) [PMID 15174051]; KRT10 (HPRD) [PMID 15174051]; KRT13 (HPRD) [PMID 15174051]; KRT14 (HPRD) [PMID 15174051]; KRT16 (HPRD) [PMID 15174051]; KRT5 (HPRD) [PMID 15174051].
DICER1 interacts with KRT6A (HPRD) [PMID 15174051]; KRT6B (HPRD) [PMID 15174051]; KRT9 (HPRD) [PMID 15174051]; LARP7 (IntAct) [PMID 21858095]; LAT (HPRD) [PMID 15174051]; LDB3 (HPRD) [PMID 15174051]; LECT2 (BioGRID) [PMID 33961781]; LIN28A (IntAct/BioGRID) [PMID 33961781, 34816099]; LRRC31 (BioGRID) [PMID 33005030]; MAD2L2 (IntAct/BioGRID) [PMID 26496610]; MATR3 (IntAct) [PMID 21858095]; MCM5 (BioGRID) [PMID 33961781]; MED29 (IntAct) [PMID 15175163]; MED9 (IntAct) [PMID 15175163]; MEMO1 (BioGRID) [PMID 26186194]; MIA2 (HPRD) [PMID 15174051]; MMS19 (BioGRID) [PMID 22678362]; MOV10 (BioGRID) [PMID 35831314]; MSH6 (BioGRID) [PMID 35831314]; MTFR1 (BioGRID) [PMID 24778252]; MTFR2 (BioGRID) [PMID 24778252]; MTOR (BioGRID) [PMID 35831314]; MYL4 (HPRD) [PMID 15174051]; MYO9B (BioGRID) [PMID 35271311]; MYSM1 (BioGRID) [PMID 24778252].
DICER1 interacts with NAPA (IntAct) [PMID 28877994]; NAPG (IntAct) [PMID 28877994]; NCOA3 (HPRD) [PMID 15174051]; NCOA6 (IntAct) [PMID 23622242]; NLRC4 (HPRD) [PMID 15174051]; NOC3L (BioGRID) [PMID 24778252]; NOG (BioGRID) [PMID 33961781]; NOS2 (BioGRID) [PMID 23438482]; NPHS1 (HPRD) [PMID 15174051]; NPM1 (BioGRID) [PMID 23402259]; NTRK1 (BioGRID) [PMID 25921289]; NUP153 (IntAct) [PMID 21858095]; NUP214 (IntAct) [PMID 21858095]; NUP88 (IntAct) [PMID 21858095]; NUP98 (IntAct) [PMID 21858095]; OBSL1 (HPRD) [PMID 15174051]; OR2T6 (HPRD) [PMID 15174051]; OR3A2 (HPRD) [PMID 15174051]; OR8D2 (HPRD) [PMID 15174051]; P2RY6 (IntAct/BioGRID) [PMID 30833792]; PABPC1 (IntAct) [PMID 21858095]; PABPC4 (IntAct) [PMID 21858095]; PALB2 (HPRD) [PMID 15174051]; PCBP1 (IntAct) [PMID 21858095]; PCDH1 (HPRD) [PMID 15174051].
DICER1 interacts with PCED1B (HPRD) [PMID 15174051]; PDE4B (HPRD) [PMID 15174051]; PDZRN4 (HPRD) [PMID 15174051]; PEG3 (HPRD) [PMID 15174051]; PF4V1 (HPRD) [PMID 15174051]; PHF1 (BioGRID) [PMID 33961781]; PHGDH (IntAct) [PMID 28877994]; PIF1 (BioGRID) [PMID 33961781]; PIWIL1 (IntAct/BioGRID) [PMID 14749716]; PIWIL2 (BioGRID/HPRD) [PMID 12906857]; PIWIL3 (BioGRID) [PMID 12906857]; PIWIL4 (IntAct/BioGRID/HPRD) [PMID 12906857, 14749716]; PLA2G4F (HPRD) [PMID 15174051]; PLAG1 (HPRD) [PMID 15174051]; PLEKHA4 (BioGRID) [PMID 31091453]; PLEKHA7 (IntAct) [PMID 28877994]; PLK1 (IntAct/BioGRID) [PMID 25659891, 32707033]; PNKD (IntAct/BioGRID) [PMID 26186194, 28514442]; POLR2A (IntAct/DIP) [PMID 24814348]; POP1 (BioGRID) [PMID 24778252]; POU6F2 (HPRD) [PMID 15174051]; PPAN (BioGRID) [PMID 33961781]; PPBP (HPRD) [PMID 15174051]; PRG2 (IntAct/BioGRID) [PMID 26186194, 28514442]; PRG4 (HPRD) [PMID 15174051].
DICER1 interacts with PRKAB2 (BioGRID) [PMID 21988832]; PRKN (BioGRID) [PMID 35256949]; PRKRA (IntAct/BioGRID/HPRD) [PMID 16424907, 21858095, 24778252, 33961781]; PRNP (IntAct/DIP) [PMID 22484317]; PRRC2A (IntAct) [PMID 21858095]; PRSS3 (HPRD) [PMID 15174051]; PTP4A3 (BioGRID) [PMID 28675297]; PTPMT1 (BioGRID) [PMID 28675297]; PUM1 (IntAct) [PMID 21858095]; PUM2 (IntAct) [PMID 21858095]; PYHIN1 (BioGRID) [PMID 28077445]; QTRT2 (HPRD) [PMID 15174051]; RAF1 (IntAct/BioGRID) [PMID 34017080, 36244648, 37045861]; RANBP2 (HPRD) [PMID 15174051]; RANBP3 (HPRD) [PMID 15174051]; RANBP9 (IntAct) [PMID 16477042]; RAP1B (IntAct/BioGRID) [PMID 26496610]; RARA (BioGRID) [PMID 23402259]; RBM14 (IntAct) [PMID 21858095]; RBM3 (IntAct) [PMID 33328224]; RBMX (IntAct) [PMID 21858095]; RCHY1 (BioGRID) [PMID 34091597]; RECQL4 (BioGRID) [PMID 29229926]; RESF1 (HPRD) [PMID 15174051]; RIGI (BioGRID) [PMID 32513696].
DICER1 interacts with RLF (HPRD) [PMID 15174051]; RNF113A (BioGRID) [PMID 35819319]; RPL10 (BioGRID) [PMID 33961781]; RPL10A (BioGRID) [PMID 35831314]; RPL11 (BioGRID) [PMID 35831314]; RPL12 (BioGRID) [PMID 35831314]; RPL13 (BioGRID) [PMID 33961781, 35831314]; RPL13A (BioGRID) [PMID 33961781]; RPL15 (IntAct/BioGRID) [PMID 28514442]; RPL18A (BioGRID) [PMID 33961781]; RPL27 (BioGRID) [PMID 35831314]; RPL27A (BioGRID) [PMID 33961781]; RPL3 (BioGRID) [PMID 33961781]; RPL30 (BioGRID) [PMID 35831314]; RPL36AL (BioGRID) [PMID 33961781]; RPL7A (BioGRID) [PMID 33961781, 35831314]; RPL8 (IntAct) [PMID 21858095]; RPLP0 (BioGRID) [PMID 33961781]; RPLP1 (BioGRID) [PMID 35831314]; RPLP2 (BioGRID) [PMID 35831314]; RPN1 (IntAct) [PMID 28877994]; RPP25L (BioGRID) [PMID 33961781]; RPRD1B (IntAct) [PMID 28877994]; RPS2 (IntAct/BioGRID) [PMID 21858095, 26186194, 33961781]; RPS3 (IntAct) [PMID 21858095].
DICER1 interacts with RPS3A (IntAct) [PMID 21858095]; RPS4X (IntAct) [PMID 21858095]; RPSA (IntAct) [PMID 28877994]; RRBP1 (IntAct) [PMID 28877994]; RSPRY1 (IntAct) [PMID 28877994]; RYR2 (HPRD) [PMID 15174051]; SACS (HPRD) [PMID 15174051]; SAFB (IntAct) [PMID 28877994]; SCAF1 (HPRD) [PMID 15174051]; SCAPER (IntAct) [PMID 21858095]; SCN5A (HPRD) [PMID 15174051]; SDC4 (IntAct) [PMID 28877994]; SEC13 (IntAct) [PMID 21858095, 28877994]; SEC16A (IntAct) [PMID 21858095]; SEC23A (IntAct) [PMID 28877994]; SEC23B (IntAct) [PMID 28877994]; SEC24C (IntAct) [PMID 28877994]; SEC61B (HPRD) [PMID 15174051]; SEH1L (IntAct) [PMID 28877994]; SEMA6C (HPRD) [PMID 15174051]; SEMA7A (IntAct) [PMID 28877994]; SEPHS1 (IntAct) [PMID 28877994]; SEPTIN2 (IntAct) [PMID 28877994]; SEPTIN7 (IntAct) [PMID 28877994]; SERPING1 (HPRD) [PMID 15174051].
DICER1 interacts with SERPINH1 (IntAct) [PMID 28877994]; SET (IntAct) [PMID 28877994]; SETD1A (IntAct) [PMID 28877994]; SETX (HPRD) [PMID 15174051]; SF1 (IntAct) [PMID 28877994]; SFPQ (IntAct) [PMID 21858095, 28877994]; SFRP4 (BioGRID) [PMID 26186194]; SGF29 (IntAct) [PMID 28877994]; SGO2 (HPRD) [PMID 15174051]; SGTA (IntAct) [PMID 28877994]; SGTB (IntAct/BioGRID) [PMID 26496610]; SH3BP5 (HPRD) [PMID 15174051]; SH3GL1 (IntAct) [PMID 28877994]; SH3KBP1 (IntAct) [PMID 28877994]; SHKBP1 (IntAct) [PMID 28877994]; SIPA1L3 (IntAct) [PMID 28877994]; SIRT6 (BioGRID) [PMID 34244565]; SIRT7 (BioGRID) [PMID 22586326]; SIX5 (BioGRID) [PMID 33961781]; SLA2 (HPRD) [PMID 15174051]; SLBP (IntAct) [PMID 28877994]; SLC1A5 (HPRD) [PMID 15174051]; SLC25A12 (IntAct) [PMID 21858095]; SLC25A13 (HPRD) [PMID 15174051]; SLC25A18 (BioGRID) [PMID 33961781].
DICER1 interacts with SLC25A5 (IntAct) [PMID 21858095]; SLC25A6 (IntAct) [PMID 21858095]; SLC9A8 (HPRD) [PMID 15174051]; SMN1 (IntAct/BioGRID) [PMID 23752268, 28877994]; SMN2 (IntAct/BioGRID) [PMID 23752268, 28877994]; SMTN (IntAct) [PMID 28877994]; SNRNP70 (IntAct) [PMID 28877994]; SNW1 (IntAct) [PMID 28877994]; SNX9 (IntAct) [PMID 28877994]; SOCS1 (BioGRID) [PMID 33961781]; SORBS1 (IntAct) [PMID 28877994]; SORBS2 (IntAct) [PMID 28877994]; SORBS3 (HPRD) [PMID 15174051]; SORT1 (IntAct/BioGRID) [PMID 26496610]; SPAST (HPRD) [PMID 15174051]; SPATA31A7 (HPRD) [PMID 15174051]; SPINT1 (IntAct) [PMID 28877994]; SPN (IntAct) [PMID 25446899]; SPTAN1 (IntAct) [PMID 28877994]; SPTBN1 (IntAct) [PMID 28877994]; SQSTM1 (IntAct) [PMID 28877994]; SRC (IntAct) [PMID 28877994]; SRP9 (BioGRID) [PMID 35271311]; SRRM2 (IntAct) [PMID 28877994]; SRRT (IntAct) [PMID 28877994].
DICER1 interacts with SSR1 (IntAct) [PMID 28877994]; ST13 (HPRD) [PMID 15174051]; STAU1 (BioGRID) [PMID 29395067, 30948266, 36232890]; STAU2 (BioGRID) [PMID 24778252]; STOML2 (IntAct) [PMID 28877994]; STON2 (IntAct) [PMID 28877994]; STRBP (IntAct/BioGRID) [PMID 28514442, 33961781]; SUPT5H (DIP) [PMID 24814348]; SYNCRIP (IntAct/BioGRID) [PMID 21858095, 26496610]; TARBP2 (BIND/IntAct/DIP/BioGRID/HPRD) [PMID 15973356, 16142218, 16424907, 18178619, 19668211, 19804757 and 9 more]; TCF7L2 (IntAct/BioGRID) [PMID 30833792]; THRAP3 (IntAct/HPRD) [PMID 15174051, 21858095]; TIAM1 (HPRD) [PMID 15174051]; TIMM13 (IntAct/BioGRID) [PMID 26496610]; TIPARP (BioGRID) [PMID 35439318]; TLN2 (HPRD) [PMID 15174051]; TMEM115 (HPRD) [PMID 15174051]; TNFSF12 (IntAct) [PMID 29657270]; TNRC6A (DIP) [PMID 22484317]; TNRC6B (IntAct) [PMID 21858095]; TPTE2 (BioGRID) [PMID 28675297]; TRAPPC11 (HPRD) [PMID 15174051]; TRIM25 (BioGRID) [PMID 29117863, 33373584]; TRIM31 (BioGRID) [PMID 34650049]; TRIM41 (IntAct/BioGRID) [PMID 28514442].
DICER1 interacts with TRIM67 (BioGRID) [PMID 36215168]; TRIM71 (BioGRID) [PMID 24602972]; TRMT2A (IntAct/BioGRID) [PMID 28514442, 33961781]; TSC22D1 (HPRD) [PMID 15174051]; TTN (HPRD) [PMID 15174051]; TTPAL (HPRD) [PMID 15174051]; TTR (HPRD) [PMID 15174051]; TULP3 (BioGRID) [PMID 33187986]; UBAP2 (IntAct) [PMID 21858095]; UBAP2L (IntAct) [PMID 21858095]; UPF1 (IntAct) [PMID 21858095]; USF1 (IntAct/BioGRID) [PMID 26496610]; USP49 (IntAct/BioGRID) [PMID 19615732]; USP7 (BioGRID) [PMID 25925205]; VCP (BioGRID) [PMID 35831314]; VIRMA (BioGRID) [PMID 29507755]; XPO1 (IntAct/DIP) [PMID 19955415]; YTHDC2 (IntAct) [PMID 21858095]; YTHDF2 (IntAct) [PMID 21858095]; YTHDF3 (IntAct) [PMID 21858095]; ZMAT3 (BioGRID) [PMID 26186194]; ZMAT4 (BioGRID) [PMID 33961781]; ZNF232 (HPRD) [PMID 15174051]; ZNF292 (HPRD) [PMID 15174051]; ZNF346 (BioGRID) [PMID 33961781].
DICER1 interacts with ZRANB1 (BioGRID) [PMID 33853758, 35944360].
DICER1 is in a complex with AGO2 (IntAct/CORUM) [PMID 14681455, 15973356, 16271387, 16357216, 17507929, 18178619 and 2 more]; EIF6 (CORUM) [PMID 17507929]; HSP90AB1 (CORUM) [PMID 16357216]; MOV10 (CORUM) [PMID 17507929]; NCOA6 (CORUM) [PMID 15973356]; PRKRA (IntAct) [PMID 14681455, 23661684]; RPL10A (CORUM) [PMID 17507929]; RPL11 (CORUM) [PMID 17507929]; RPL12 (CORUM) [PMID 17507929]; RPL13 (CORUM) [PMID 17507929]; RPL14 (CORUM) [PMID 17507929]; RPL15 (CORUM) [PMID 17507929]; RPL18A (CORUM) [PMID 17507929]; RPL19 (CORUM) [PMID 17507929]; RPL21 (CORUM) [PMID 17507929]; RPL27 (CORUM) [PMID 17507929]; RPL28 (CORUM) [PMID 17507929]; RPL30 (CORUM) [PMID 17507929]; RPL32 (CORUM) [PMID 17507929]; RPL34 (CORUM) [PMID 17507929]; RPL35A (CORUM) [PMID 17507929]; RPL36 (CORUM) [PMID 17507929]; RPL37A (CORUM) [PMID 17507929]; RPL7 (CORUM) [PMID 17507929]; RPL7A (CORUM) [PMID 17507929].
DICER1 is in a complex with RPLP1 (CORUM) [PMID 17507929]; RPLP2 (CORUM) [PMID 17507929]; RSL24D1 (CORUM) [PMID 17507929]; TARBP2 (IntAct/CORUM) [PMID 14681455, 16271387, 16357216, 17507929, 18178619, 19820710 and 1 more].